# opioid growth factor receptor activity

Organism: Xenopus tropicalis
Source: Gene Ontology annotations
Aspect: molecular function
Evidence codes: IEA electronic annotation

Combining with the opioid growth factor (OGF, met-enkephalin) and transmitting the signal across the nuclear membrane. Met-enkephalin is an endogenous opioid peptide that binds to opioid and opioid growth factor receptors, regulating tissue growth in a variety of cellular processes.

Genes annotated directly: enables, IEA (5):
LOC101733404, LOC105945219, LOC116407969, ogfr, ogfrl1

Identifier: GO:0140625
Synonyms: methionine enkephalin receptor activity
Parent terms: is a peptide receptor activity
